Organism: Mus musculus
Source: miEAA, miRPathDB GO Biological process mature

microRNAs (1):
mmu-miR-16-5p

microRNA set: regulation of CAMKK-AMPK signaling cascade
